Organism: Homo sapiens
Source: Harmonizome dataset DisGeNET Gene-Disease Associations
Set type: disease
Association: gene-disease associations curated from genetic association studies
Measurement: genetic association by data aggregation from genome-wide association and other genetic association studies

Genes (71):
AKT1, ALX4, ANTXR1, APC, BMPR1A, BRAF, C4A, CASP8, CASR, CCM2, CCR1, CSPP1, CTNNB1, DKK1, EPCAM, ERAP1, ERF, FAN1, FAS, FGFR2, FGFR3, GLB1, GNA11, HLA-B, IL10,
IL12A, IL23R, KIAA0586, KLLN, KLRC4, KRAS, KRIT1, L1CAM, LRP5, MEFV, MLH1, MLH3, MSH2, MSH6, NF2, NLRC4, NLRP3, PDCD10, PDE4D, PDGFB, PIK3CA, PMS1, PMS2, PRF1, PRKAR1A,
PTEN, RPS20, SDHB, SDHC, SDHD, SEC23B, SEMA4A, SLC4A10, SMARCB1, SOST, STAT4, SUFU, TCF12, TGFBR2, TLR4, TSC1, TSC2, TWIST1, UBAC2, VHL, ZIC1

Gene list: Intracranial Hypertension
Link: https://www.disgenet.org/browser/0/1/0/C0151740
